Phenotype: abnormal pancreatic epsilon cell morphology
Species: Mus musculus
Database: Mouse Genome Informatics, Mammalian Phenotype annotations of single-gene genotypes
Description: any structural anomaly of the endocrine cells found in the Islets of Langerhans that produce the hormone ghrelin
Identifier: MP:0009189
Parent terms: is a abnormal pancreatic islet morphology
Child terms with annotated genes: abnormal pancreatic epsilon cell differentiation (1); abnormal pancreatic epsilon cell number (4)

Genes whose perturbation gives this phenotype (2):
- Pdx1 (pancreatic and duodenal homeobox 1): Pdx1<tm1.1Stof>/Pdx1<tm1.1Stof> PMID:19487809
- Tle3 (transducin-like enhancer of split 3): Tle3<tm1Jcc>/Tle3<tm1Jcc> PMID:22434868

Further genes annotated to more specific terms (4):
- Glis3 (GLIS family zinc finger 3)
- Betalinc1
- Insm1 (insulinoma-associated 1)
- Nkx2-2 (NK2 homeobox 2)
